microRNA set: positive regulation of interleukin-23 production (GO:0032747)
Species: Homo sapiens
Database: miEAA, GO Annotations indirect mature

microRNAs (135):
hsa-miR-3689b-3p hsa-miR-5571-5p hsa-miR-6779-5p hsa-miR-5690 hsa-miR-155-3p hsa-miR-2114-3p hsa-miR-1273h-5p hsa-miR-16-1-3p hsa-miR-7106-5p hsa-miR-7160-5p hsa-let-7a-5p hsa-miR-4777-3p hsa-miR-3674 hsa-miR-5001-3p hsa-miR-3179 hsa-miR-6823-3p hsa-miR-6747-5p hsa-miR-542-3p hsa-miR-203a-3p hsa-miR-1249-5p hsa-miR-30b-3p hsa-let-7e-5p hsa-miR-6809-3p hsa-miR-6726-3p hsa-miR-6883-5p
hsa-miR-149-5p hsa-miR-7162-3p hsa-miR-575 hsa-miR-4476 hsa-miR-6876-5p hsa-miR-135a-5p hsa-miR-4710 hsa-miR-181a-5p hsa-miR-6819-5p hsa-let-7g-5p hsa-miR-4664-5p hsa-miR-149-3p hsa-miR-4746-3p hsa-miR-3126-5p hsa-let-7d-5p hsa-miR-6875-3p hsa-miR-608 hsa-miR-6797-5p hsa-miR-4802-3p hsa-miR-125a-5p hsa-miR-6875-5p hsa-miR-4772-3p hsa-miR-3978 hsa-miR-504-5p hsa-let-7b-5p
hsa-miR-498-5p hsa-miR-3689c hsa-miR-384 hsa-miR-4537 hsa-miR-92a-3p hsa-miR-27a-3p hsa-miR-15a-5p hsa-miR-8065 hsa-miR-30c-2-3p hsa-miR-6134 hsa-miR-135b-5p hsa-miR-6817-3p hsa-miR-1224-3p hsa-let-7f-5p hsa-miR-202-3p hsa-miR-6833-3p hsa-miR-4717-3p hsa-miR-181b-2-3p hsa-miR-3202 hsa-miR-375-3p hsa-miR-8053 hsa-miR-29b-3p hsa-miR-342-5p hsa-miR-4284 hsa-miR-6785-5p
hsa-miR-4458 hsa-miR-3685 hsa-miR-181b-3p hsa-miR-4728-5p hsa-miR-6807-5p hsa-miR-383-5p hsa-miR-21-5p hsa-miR-4676-5p hsa-miR-4768-5p hsa-miR-7977 hsa-miR-4426 hsa-miR-377-5p hsa-miR-155-5p hsa-miR-7854-3p hsa-miR-1288-5p hsa-miR-6858-3p hsa-miR-4680-3p hsa-miR-4452 hsa-miR-6890-5p hsa-miR-24-3p hsa-miR-1294 hsa-miR-6732-3p hsa-miR-6788-5p hsa-miR-16-5p hsa-miR-409-3p
hsa-miR-98-5p hsa-miR-6717-5p hsa-miR-4500 hsa-miR-383-3p hsa-miR-6715b-3p hsa-miR-5693 hsa-miR-4703-3p hsa-miR-4279 hsa-miR-26b-5p hsa-let-7i-5p hsa-miR-6780a-5p hsa-miR-6812-5p hsa-miR-10b-3p hsa-miR-6737-5p hsa-miR-3194-5p hsa-miR-4651 hsa-miR-15b-5p hsa-miR-6499-3p hsa-miR-3614-5p hsa-miR-335-5p hsa-miR-3689a-3p hsa-miR-30c-1-3p hsa-miR-6771-5p hsa-miR-6746-5p hsa-miR-4647
hsa-miR-1249-3p hsa-miR-6086 hsa-miR-6799-5p hsa-let-7c-5p hsa-miR-425-3p hsa-miR-5589-3p hsa-miR-4420 hsa-miR-4662b hsa-miR-5683 hsa-miR-887-5p
